Organism: Schizosaccharomyces pombe
Source: PomBase single-locus phenotype annotations

Genes whose perturbation gives this phenotype (1):
- htb1 (histone H2B Htb1): htb1-K119R (amino_acid_mutation, Not assayed or wild type, Other) PMID:31837996

Phenotype: increased nucleosome occupancy at subtelomere
A cellular process phenotype observed in the vegetative growth phase of the life cycle in which nucleosome occupancy is greater than normal at subtelomeric regions. Nucleosome occupancy measures the tendency for DNA in a given region to be packaged into nucleosomes.
Identifier: FYPO:0007836
Synonyms: increased nucleosome occupancy at subtelomere during vegetative growth
Parent terms: is a abnormal nucleosome positioning in heterochromatin
